GO term: SAGA complex binding
Species: Schizosaccharomyces pombe
Database: Gene Ontology annotations
Description: Binding to a SAGA complex.
Identifier: GO:0062070
Parent terms: is a protein-containing complex binding
Aspect: molecular function
Evidence codes: IDA direct assay

Genes annotated directly (1):
- rep2 (transcriptional activator MBF subunit Rep2): enables, IDA (part of SAGA complex localization to transcription regulatory region) PMID:31260531
